Organism: Homo sapiens
Source: Probes & Drugs

Targets (4):
- CHRM2 (cholinergic receptor muscarinic 2): cellular pActivity 4.53
- CHRM3 (cholinergic receptor muscarinic 3): cellular pActivity 4.94
- CHRM4 (cholinergic receptor muscarinic 4): cellular pActivity 4.06
- CHRM5 (cholinergic receptor muscarinic 5): cellular pActivity 4.78

Compound: PD243099
